sensory processing (GO:0050893)
Mus musculus, miEAA, GO Annotations indirect mature

microRNAs (15):
mmu-miR-128-3p mmu-miR-672-3p mmu-miR-301b-3p mmu-miR-466f-3p mmu-miR-130a-3p mmu-miR-669c-3p mmu-miR-466q mmu-miR-467f mmu-miR-148b-3p mmu-miR-152-3p mmu-miR-148a-3p mmu-miR-301a-3p mmu-miR-130b-3p mmu-miR-19a-3p mmu-miR-19b-3p
